Gene set: regulation of complement-dependent cytotoxicity
Species: Homo sapiens
Database: Harmonizome dataset GO Biological Process Annotations 2025
Description: Any process that modulates the frequency, rate or extent of complement-dependent cytotoxicity. (Gene Ontology, GO_1903659)
Link: http://amigo.geneontology.org/amigo/term/GO:1903659
Set type: biological process
Association: gene-biological process associations from curated gene annotations
Measurement: association by literature curation

Genes (10):
CD55, CD59, CFH, CR1, CR1L, IL10, IL11, IL13, IL4, TGFB2
